miR-29-3p (seed AGCACCA)
Homo sapiens, TargetScanHuman 8.0

Members: hsa-miR-29a-3p UAGCACCAUCUGAAAUCGGUUA; hsa-miR-29b-3p UAGCACCAUUUGAAAUCAGUGUU; hsa-miR-29c-3p UAGCACCAUUUGAAAUCGGUUA

Method: default predictions from seed matches in 3' UTRs; a lower score predicts stronger repression

Cumulative weighted context++ score -0.4 or lower (227):
ABCB6, ADA, ADAMTS10, ADAMTS17, ADAMTS2, ADAMTS7, ADAMTS9, AGPAT4, AMMECR1L, ANKRD13B, ARF5, ARRDC3, ASXL3, ATAD2B, BAK1, BLMH, BMF, BRWD3, BTG2, C11orf87, C1QTNF6, CAV2, CBX6, CCDC117, CCNJ,
CCSAP, CDC42, CDC7, CDK6, CHFR, CLEC2L, CNR1, COL11A1, COL15A1, COL19A1, COL1A1, COL1A2, COL21A1, COL22A1, COL27A1, COL2A1, COL3A1, COL4A1, COL4A4, COL4A5, COL5A1, COL5A2, COL5A3, COL6A3, COL7A1,
COL9A1, COMMD2, CRISPLD1, CYCS, DCAF12L1, DCX, DGKD, DLGAP2, DNMT3B, DTWD2, DYNLT1, EFNA5, EIF4E2, ELN, ELOVL4, ENHO, ENTPD7, ETV4, FAM13B, FAM167A, FAM3C, FBN1, FEM1B, FOXJ2, FOXO3,
FRAT2, FSTL1, GARRE1, GEMIN2, GNG12, GPATCH2, GPR37, GPX7, GRIP1, GSTA4, HAPLN3, HAPSTR1, HAS3, HBP1, HIF3A, HMCN1, HMGN3, HOOK3, HRK, HS3ST3B1, ICOS, ID1, IFI30, IREB2, ISG20L2,
KCTD20, KCTD3, KCTD5, KLHL28, KLHL8, KMT5C, LAMA2, LOXL2, LSM11, LYSMD1, MATCAP2, MBTD1, MCL1, MCMBP, MEX3B, MFAP3, MINAR1, MLF1, MLIP, MPZL3, MYBL2, MYCN, N4BP2L1, NANOS1, NAPB,
NASP, NAV1, NAV3, NCKAP5, NEXMIF, NFIA, NIPSNAP3A, NIPSNAP3B, NPAS3, NPM3, NREP, NUDT11, OSTC, PAN2, PCSK5, PDGFC, PDIK1L, PGAP2, PHLDB3, PI15, PMP22, POGLUT2, PPIC, PPP1R3D, PTEN,
PTHLH, PTP4A1, PXDN, PXYLP1, RAB30, RAET1L, REL, REV3L, RNF19A, RNF39, ROBO1, SESTD1, SFTA3, SGK1, SGMS2, SH3BP5L, SHPRH, SLC10A7, SLC16A14, SLC22A7, SLC30A3, SLC36A1, SLC5A8, SLC6A14, SMIM17,
SMS, SMTNL2, SNIP1, SNX24, SOX12, SPARC, SRSF10, SS18L1, STMP1, SYPL2, TAF11, TBC1D7, TDG, TET1, TET2, TET3, TFAP2C, TFEB, TIMM8B, TLCD3B, TLL1, TMEM169, TMEM178B, TMEM183A, TMEM236,
TMOD3, TNFAIP3, TNFRSF1A, TPK1, TPM1, TRAF4, TRIB2, TRIM63, TSPAN14, TUBB2A, TUBD1, VAMP7, VASH1, VEGFA, VPS37C, WDFY1, XKR6, YBX3, YPEL2, ZBTB34, ZBTB37, ZBTB5, ZFP36L1, ZKSCAN3, ZKSCAN4,
ZNF282, ZNF366

Score from -0.4 to -0.2 (527):
AAR2, ABCE1, ABHD4, ABHD5, ADAM12, ADAM19, ADAMTS18, AGO1, AHR, AKAP13, AKAP19, AKAP5, AKT3, AL021546.6, AL626787.1, ALS2, AMER1, AMFR, AMMECR1, AMOT, ANKRD27, ANKRD52, AP1G1, AP1S1, AP4E1,
AP5S1, AQP4, ARL4A, ARRDC4, ARVCF, ATG9A, ATP2B4, B3GNT5, BACE1, BACH2, BBC3, BCL11B, BCL2L2, BDKRB2, BEAN1, BICD1, BMP1, BSND, C1orf226, C5orf15, C9orf72, CA3, CACFD1, CACNA1A, CALCR,
CALM3, CAMK1D, CAMK2G, CAMKK2, CAPN7, CASP7, CBX3, CBX5, CCDC85A, CCND2, CCNL2, CCNT2, CCNYL1, CD276, CDC42BPA, CDC42SE1, CDCA4, CDKL2, CELF2, CELF6, CEMIP, CEP97, CHIC2, CHSY1, CILP2,
CLCN5, CLK2, CLPX, CMPK1, CNOT6, CNOT8, COL24A1, COL4A2, COL4A3, COL4A6, COL6A2, COL8A1, CPEB3, CPM, CPS1, CPSF7, CREB5, CRYBG1, CSGALNACT2, CSPG4, CTDSPL2, CTNNBIP1, CTNND1, CTPS1, CUEDC1,
CX3CL1, CYB561D1, DAAM2, DAB1, DCAF12, DCLK3, DCP2, DCUN1D4, DDX3Y, DENND2C, DENND6A, DGKH, DHTKD1, DIABLO, DLG2, DNAJB11, DNM3, DOLPP1, DOT1L, DPP4, DPYSL5, DSC2, DTX4, DUSP2, E2F7,
EHD2, EIF3J, ELAVL4, ELF2, EML5, EML6, EMP1, EMP2, EN1, ENPP2, EOMES, EPC1, ERC1, ERLIN2, F11R, FAM168B, FAM184B, FAM193B, FAM241A, FAXC, FBXO28, FBXW7, FBXW9, FERMT2, FGD4,
FKBP14, FKBP4, FMN1, FOS, FRAS1, FREM2, FZD4, FZD5, G6PC1, GAB1, GAN, GATC, GGCT, GID8, GJD2, GLIS2, GNA13, GNG2, GNS, GPAM, GPCPD1, GPR50, GPR85, GRAP2, GRPEL2,
GTPBP2, HAPLN1, HDAC4, HDGF, HDIP1, HELZ, HEYL, HLF, HMGCR, HMGCS1, HNF4G, HNRNPF, HOMER1, HTR6, HTR7, IFFO1, IFFO2, IFNG, IFT70B, IGSF1, IL10RB, IL17RD, IL1RAP, INA, INSIG1,
INSRR, IQCJ-SCHIP1, ISL1, ISLR2, ITGA11, ITGA6, ITGB1, JARID2, JAZF1, KCNC3, KCNIP2, KCNJ6, KCNRG, KCNV1, KCTD15, KDM4B, KDM5A, KDM5B, KDM5C, KIAA1549L, KIF26A, KIF26B, KIF3B, KIF5A, KIF5B,
KLF4, KLHDC10, KLHDC3, KLHL25, KLHL42, KNOP1, LAMC1, LAMTOR1, LARP4B, LASP1, LDLRAD3, LEP, LGI3, LIF, LMLN, LOX, LOXL4, LPL, LRATD2, LRP6, LRRC58, LRRC59, LTBR, MACROH2A1, MAFB,
MAFG, MANEAL, MAP4K4, MAP6D1, MAPK10, MAPRE2, MARCHF1, MAU2, MAZ, MBD5, MBLAC2, MED12L, MED26, MEGF6, MEST, METAP2, MFAP2, MIDEAS, MIF4GD, MLLT11, MMP16, MOB1A, MOG, MSL1, MSTN,
MTMR4, MTMR9, MTSS2, MTX3, MXI1, MYL6, MYO16, MYO18A, N4BP2, NAA40, NANP, NARF, NATD1, NAV2, NCKAP5L, NCOA4, NDN, NDST1, NEGR1, NFIB, NFIX, NID1, NKAIN1, NKAPD1, NKIRAS2,
NKRF, NLRX1, NOTCH2, NRSN1, NTNG2, NUP160, OSBP, OSBPL6, OTUD4, P2RX5, P3H1, PAG1, PALM, PALM2AKAP2, PAPOLG, PAQR6, PARG, PCDH17, PCGF3, PCYT1B, PDGFB, PDGFRB, PDHX, PEG10, PER3,
PEX5, PHACTR2, PHC1, PHETA2, PIAS4, PIK3CB, PIK3R1, PIK3R3, PLAG1, PLEKHA1, PLEKHA8, PLEKHF2, PLP1, POLE3, POLR1D, PPIP5K2, PPM1D, PPM1E, PPP1R13B, PPP1R15B, PPP4R3B, PRICKLE2, PRKAB2, PRKG1, PRKRA,
PRMT6, PROM1, PRPH2, PRR14L, PRR3, PRRC2C, PTBP3, PTPRK, PURA, QKI, R3HDM4, RAB12, RAB15, RAB40C, RAP1GDS1, RAPGEFL1, RARB, RASAL2, RCC2, RCOR1, RERE, REST, RFLNB, RFX7, RHBDD1,
RHOBTB1, RIC1, RIC3, RIOK3, RIPOR2, RIT1, RNF122, RNF138, RNF141, RNF144B, RNF150, RNF152, RNF169, RORA, RPS15A, RSKR, RTKN2, RTL5, RTL6, RUNX1T1, RYBP, SAMD4A, SCAMP5, SCHIP1, SCN3B,
SDK1, SENP1, SERBP1, SERPINH1, SESN1, SETDB1, SETDB2, SFXN3, SH3GLB2, SH3PXD2A, SH3RF3, SHROOM4, SIAH3, SIDT1, SIDT2, SIRT1, SIX5, SLC16A1, SLC16A2, SLC24A4, SLC25A15, SLC25A22, SLC25A44, SLC25A45, SLC2A3,
SLC39A9, SLC3A1, SLC43A2, SLK, SMARCC1, SMPD3, SNRK, SNTB2, SOWAHC, SPAST, SPRY1, SPSB4, SPTAN1, SSC4D, STAG2, STAT3, STC1, STK38L, STRN, STRN4, STX16, STX17, SUN1, SVIL, SYT2,
SYT9, TAF5, TANC1, TBCEL, TBX21, TCF4, TFEC, TGIF2, THAP8, THRA, TMEM132A, TMEM179B, TMEM229B, TMEM256-PLSCR3, TMEM65, TMEM86A, TMPRSS3, TMTC3, TMUB2, TNFAIP1, TNFRSF11A, TP53INP2, TRAF5, TRAFD1, TRIM9,
TRPC6, TSC22D3, TSPAN4, TTC14, TTYH2, TUBB2B, UACA, UBE2E3, UBE2H, UBFD1, UBTD1, UBTF, UNC13B, UPK1B, URM1, USP34, USP42, VANGL1, VASH2, VCPKMT, VHL, VIPAS39, VPS25, VTA1, WASF1,
WASF2, WBP1L, WDR26, XKR4, XKR7, XKRX, XPNPEP1, YRDC, YWHAE, YY1, ZBTB10, ZBTB41, ZBTB43, ZBTB46, ZBTB47, ZC4H2, ZCCHC17, ZFP36, ZFP91, ZFX, ZMIZ1, ZNF24, ZNF362, ZNF469, ZNF512B,
ZNF518B, ZSCAN25

Score weaker than -0.2, or not scored (507):
MAP2K6, KHDC4, FBXW2, USP6NL, DDX6, G3BP1, CYTH3, XRN1, ZBTB21, USP15, IGF2BP1, RMND5A, RPS6KA3, DIAPH2, JMY, GID4, ADCYAP1R1, DAAM1, FAM131B, DIXDC1, MARK3, MAPK8, RLF, TLCD5, TMEM44,
SCYL2, MIGA2, SOX6, UBIAD1, SYNGAP1, IRGQ, RIC8A, PHF21A, ZMYM2, EIF2S1, EPB41L4B, PTPN4, TRAK2, AKAIN1, ERCC6, SEMA5B, PCDHA13, FRS2, PDP2, ARNT, CAMK4, SLCO5A1, CCDC28B, MAPRE1, CDK16,
NPAS4, NUFIP2, CERS1, DCAF7, MATCAP1, SACK1F, HBEGF, CEP85L, KDM6B, C1orf21, HNRNPUL1, THOC1, FEM1A, RLIM, PCDHA6, REPS2, ZNF532, EMSY, PTPN1, PSD2, GABPB2, BBS1, ZMYM3, KBTBD8, GAS7,
CAND1, LMX1A, POPDC1, PCDHA1, VCL, CAVIN1, ATRN, MIER3, SLC31A1, DIP2C, SLC7A6, ATP1B1, PLCG2, SIKE1, SCML2, PITPNM3, WDR81, PCDHA12, KPNA1, PLGLB1, IMPDH1, FASTK, INO80D, ARHGAP31, STARD9,
CRELD1, NFATC3, ZDHHC5, PCDHAC2, USP2, RAB27A, PLXDC2, DRP2, XPO4, HSPA4L, BCORL1, FBXL18, FIGN, SHISAL1, GAS2L3, DUSP22, KCNC2, RBFOX2, BAHD1, ANKFY1, TIMCC, APC, TMED9, PCDH9, PRRT4,
PCDHA4, QTMAN, CHMP6, MAP3K2, GSK3B, EXT1, EDC3, SCAI, SLC2A14, LARP4, CACUL1, CACNA1B, ZNF852, MRE11, L3MBTL4, SUB1, DDX3X, CNNM2, EML4, GLB1L, TRIM24, TSPAN9, PDE7A, SYT7, ZBTB20,
NFIC, COL25A1, COL16A1, PCDHA7, ERP44, RAB6B, LIMS1, KLF12, TMEM255A, ARK2C, ONECUT2, ERBIN, APLNR, NUCKS1, VPS13A, THPO, MGAT4B, ABHD18, RAB3C, USP31, MED28, NLGN3, BTBD7, U2SURP, MOB1B,
TMEM33, OTUB2, ARL5B, H2AX, MGA, CLDN1, FMNL3, STT3A, ENAH, PCDHA5, ATP2B2, PCDHB16, WNT8B, RALGPS1, SLC39A13, WDR37, LRRC28, DNMT3A, DPYSL2, SPRY4, FCHO1, GXYLT2, SLC43A1, STRN3, KCTD1,
DDX46, NCOA3, SPTY2D1, TIGD5, RP11-192H23.4, KPNB1, KLHL9, WNT10B, PLPPR4, HOXD12, GLIS3, ZHX3, SHROOM2, OTULIN, IRS1, GOPC, LGSN, ELMO2, WDFY3, LPGAT1, VAPB, C21orf91, SH3GLB1, ZBTB40, MRTO4,
MAT1A, CAMSAP2, SYNCRIP, KMT5B, WSCD2, PLEKHA3, SPEN, DEDD, ARFGEF2, TP53INP1, MMP24, AP3M1, STK35, ZNF641, UBN2, PEAK1, HEPACAM, CCDC50, UBXN7, ATP1B4, HECW1, PRPF40A, RP11-766F14.2, NIT2, EEF1AKMT3,
DICER1, MIB1, CACNA1C, TGFB2, CCSER2, BSDC1, RAP1A, OSBPL3, ENPP3, SETD5, KIAA1549, LIN7A, RNF214, ZER1, RRAS2, KCNJ12, ANK1, PLPPR5, DIP2B, ARID1B, C5orf24, KIRREL1, PER1, AGO3, TNRC18,
SARM1, FOSL1, DDX11, PAIP2, RBMS2, PCDHA8, FOXP1, ATG14, ONECUT1, SLC16A10, PLXNC1, AK1, FBXO42, EXOC7, EPB41L1, XPO5, KATNBL1, PITPNA, CCN4, TMEM234, MMP2, TENM3, MXD1, ATXN1, PPP2CA,
PCDHA10, CFL2, UCK2, ASIC1, ATP6V1A, TMEM259, ARRB1, TTC9, CALU, TRIM66, FOXN3, SMARCE1, GOLGA7, NRAS, PCDHA3, EPOR, PIK3CA, GMEB1, SP1, PCDHA9, SAMTOR, SMIM12, TMEM151B, PLGLB2, PCDHA11,
PPARD, HYCC2, ARPP19, ANK3, BCL7A, NAA60, TMEM127, PGM3, TRAM2, FRMD4A, BCL9L, PLXNA1, FNDC5, TACC1, ARHGEF10, SCN7A, FREM1, GMFB, SH3PXD2B, DPYSL3, FBXL20, GRM4, DSG3, RNPEPL1, SLC16A7,
CCDC88A, DENND5B, CCNA2, ZFYVE26, ACVR2A, ADAMTS5, ARHGEF4, NSD1, DIRAS1, PAQR3, DDI2, PPP1R9A, MLXIP, TRAF3, NFATC4, GNB4, LIG3, CACNG4, HEY2, BLTP3B, GABRB1, PROSER1, SGCB, DCUN1D5, SOCS7,
NFAT5, GRIN2B, ZNF704, ASAP2, FBRS, HAS2, UBTD2, DNAJB14, FAM124A, FAM53C, ILDR2, IGF1, MMD2, GRAMD1B, MIEF1, EPS15, H2BC7, TIAM1, ARSB, PPARGC1A, ANTXR2, USF3, ZIC5, GLYCTK, NCOR2,
MAT2A, ARHGAP36, CEP41, PCDHA2, SMARCA2, ANKRD13C, SNX22, URB1, MOSPD2, IL5RA, KDM2A, PXMP4, AFF4, VPS36, CSRNP2, EPHB3, PRELP, TMEM250, JOSD1, STMN2, EED, DIO2, LRPAP1, BRWD1, ZDHHC21,
TADA2B, PHLPP2, FOXN2, ING2, LDLRAD4, SBF2, LDLRAP1, SPATA2L, SLC25A29, CLMN, LNPEP, PTRH2, VPS13B, HOXC13, SERINC5, NOL4L, ORAI2, USP37, PDE3A, ZBTB8B, SKI, SRGAP2, HIP1, PDK4, CTC1,
IDE, UNK, ALKBH6, NECTIN1, RFESD, ARMC8, SLC30A10, NHLRC2, DNAL1, PTPRD, XXYLT1, NCMAP, NGRN, RBAK, SMURF2, EMB, GGA1, OXTR, NEBL, WAC, JMJD1C, SLC6A17, PIP5KL1, SVEP1, PCDHAC1,
TSFM, MAPKBP1, B3GALT1, STARD8, MARCHF7, KPNA4, PITPNM2, COL6A6, KMT5A, ATP5MC3, UBE2K, SLITRK3, EIF4E3, SAP30L, JPT1, CNIH1, DAB2IP, RNF217, FTCD, ZNF609, ETV6, SPNS1, MORF4L1, KCNK10, PGAP1,
CTSF, ACTN2, TNRC6B, NAA10, EIF2S2, LSM14B, GAB2
